# forebrain generation of neurons

Organism: Homo sapiens
Source: miEAA, miRPathDB GO Biological process mature

microRNAs (7):
hsa-miR-133b, hsa-miR-31-3p, hsa-miR-146a-5p, hsa-miR-128-1-5p, hsa-miR-9-5p, hsa-miR-203a-3p, hsa-miR-218-5p
